Organism: Macaca mulatta
Source: Gene Ontology annotations
Aspect: biological process
Evidence codes: IEA electronic annotation

Genes annotated directly (2):
- TIFAB (TIFA inhibitor): involved in, IEA
- NEUROG1 (neurogenin 1): involved in, IEA

GO term: negative regulation of saliva secretion
Any process that stops, prevents or reduces the frequency, rate or extent of saliva secretion.
Identifier: GO:1905747
Synonyms: down regulation of saliva secretion; down regulation of salivation; down-regulation of saliva secretion; down-regulation of salivation; downregulation of saliva secretion; downregulation of salivation
Parent terms: is a regulation of saliva secretion; is a negative regulation of secretion; is a negative regulation of digestive system process
Regulates: negatively regulates saliva secretion
